HAPSTR2 (Homo sapiens): relations recorded in curated interaction databases

HAPSTR2 interacts with HAPSTR1 (BioGRID) [PMID 36631436]; HUWE1 (BioGRID) [PMID 36631436].